Gene list: Lactate Dehydrogenases
Species: Homo sapiens
Database: Enrichr library PhenGenI Association 2021
Set type: genes mapped to variants associated with a trait
Resource: https://www.ncbi.nlm.nih.gov/gap/phegeni

Genes (50):
- PDCD6IP (programmed cell death 6 interacting protein)
- ADH5P2 (ADH5 pseudogene 2)
- FBXO8 (F-box protein 8)
- MCTP2 (multiple C2 and transmembrane domain containing 2)
- PTCH1 (patched 1)
- PRKCA (protein kinase C alpha)
- NSG2 (neuronal vesicle trafficking associated 2)
- AUTS2 (activator of transcription and developmental regulator AUTS2)
- SYNDIG1 (synapse differentiation inducing 1)
- VPS26C (VPS26 endosomal protein sorting factor C)
- SEPHS1P2 (selenophosphate synthetase 1 pseudogene 2)
- FECHP1 (ferrochelatase pseudogene 1)
- TMEM114 (transmembrane protein 114)
- EGFLAM (EGF like, fibronectin type III and laminin G domains)
- MGLL (monoglyceride lipase)
- FARS2 (phenylalanyl-tRNA synthetase 2, mitochondrial)
- RAC1P5 (Rac family small GTPase 1 pseudogene 5)
- CAMK2N1 (calcium/calmodulin dependent protein kinase II inhibitor 1)
- LINC02914 (long independently transcribed non-coding RNA 2914)
- LINC01550 (long independently transcribed non-coding RNA 1550)
- GAPDHP71 (glyceraldehyde-3-phosphate dehydrogenase pseudogene 71)
- PSMA7P1 (proteasome subunit alpha 7 pseudogene 1)
- GARNL3 (GTPase activating Rap/RanGAP domain like 3)
- MT1HL1 (metallothionein 1H like 1)
- KLF3 (KLF transcription factor 3)
- NCKAP5 (NCK associated protein 5)
- COL23A1 (collagen type XXIII alpha 1 chain)
- OLFM4 (olfactomedin 4)
- GATA6 (GATA binding protein 6)
- BAK1P2 (BCL2 antagonist/killer 1 pseudogene 2)
- MIR8052 (microRNA 8052)
- AGBL4 (AGBL carboxypeptidase 4)
- DLGAP1 (DLG associated protein 1)
- HMGB1P18 (high mobility group box 1 pseudogene 18)
- CST7 (cystatin F)
- CCDC85A (coiled-coil domain containing 85A)
- RPL35P1 (ribosomal protein L35 pseudogene 1)
- RNA5SP158 (RNA, 5S ribosomal pseudogene 158)
- DYRK1A (dual specificity tyrosine phosphorylation regulated kinase 1A)
- CCDC146 (coiled-coil domain containing 146)
- RANP6 (RAN pseudogene 6)
- CTAGE1 (cutaneous T cell lymphoma-associated antigen 1)
- NEBL (nebulette)
- PAPSS1 (3'-phosphoadenosine 5'-phosphosulfate synthase 1)
- LINC01141 (long independently transcribed non-coding RNA 1141)
- KCNQ1 (potassium voltage-gated channel subfamily Q member 1)
- ST3GAL5 (ST3 beta-galactoside alpha-2,3-sialyltransferase 5)
- MIR6071 (microRNA 6071)
- ABTB1 (ankyrin repeat and BTB domain containing 1)
- RPS26P51 (ribosomal protein S26 pseudogene 51)
